Organism: Gallus gallus
Source: Gene Ontology annotations
Aspect: biological process
Evidence codes: IBA biological aspect of ancestor; IEA electronic annotation; ISS sequence or structural similarity

Genes annotated directly (3):
- MARCHF5 (membrane associated ring-CH-type finger 5): involved in, IBA; IEA; ISS
- STAT2 (signal transducer and activator of transcription 2): involved in, IEA
- MYO19 (myosin XIX): involved in, IEA

Further genes annotated to more specific terms (16):
AURKB, BNIP3, DNM1L, MCU, MFF, MIEF1, MIEF2, MISO1, MUL1, MUL1L, PGAM5, PINK1, RALA, RALBP1, SPIRE1, VPS35

GO term: regulation of mitochondrial fission
Any process that modulates the rate, frequency or extent of mitochondrial fission. Mitochondrial fission is the division of a mitochondrion within a cell to form two or more separate mitochondrial compartments.
Identifier: GO:0090140
Synonyms: regulation of mitochondrial division
Parent terms: is a regulation of mitochondrion organization; is a regulation of anatomical structure morphogenesis
Regulates: regulates mitochondrial fission
Child terms with annotated genes: positive regulation of mitochondrial fission (17); negative regulation of mitochondrial fission (1)
